H3K4me3_Adipose Nuclei (part 1 of 2)
Homo sapiens, Harmonizome dataset Roadmap Epigenomics Histone Modification Site Profiles

Set type: histone modification site profile
Association: gene-histone modification site profile associations by modification of histone near gene in cell or tissue
Measurement: histone DNA-binding by ChIP-seq

Genes (4999):
A2M, AAGAB, AAK1, AAR2, AARD, AARS2, AASDH, AASS, AATF, ABAT, ABCB4, ABCB7, ABCB8, ABCC13, ABCC3, ABCC4, ABCD1, ABCG2, ABCG4, ABHD1, ABHD11, ABHD14A, ABHD14A-ACY1, ABHD14B, ABHD17B,
ABHD17C, ABHD18, ABITRAM, ABLIM2, ABO, ABRAXAS1, ABT1, ABTB2, ACACA, ACAD10, ACAD11, ACADSB, ACAT2, ACO2, ACOT12, ACOT13, ACOT7, ACOT8, ACOX2, ACP1, ACP6, ACRBP, ACSF2, ACSM3, ACSM5,
ACTN2, ACTR10, ACTR3B, ACTR3C, ACTR5, ACTR6, ACVR1, ACY3, ACYP1, ADAM19, ADAM23, ADAM32, ADAMTS10, ADAMTS14, ADAMTS3, ADAMTS6, ADAMTS7, ADAMTSL1, ADAMTSL3, ADAR, ADARB2, ADAT1, ADAT2, ADCK1, ADCK5,
ADCY2, ADGB, ADGRB2, ADGRB3, ADGRG6, ADGRL1, ADGRV1, ADH1C, ADI1, ADPGK, ADPRM, ADRA1D, ADRA2B, ADSL, AEBP1, AFDN-DT, AFG1L, AFG2A, AFG3L1P, AGA, AGBL4, AGBL5, AGGF1, AGMAT, AGO1,
AGPAT3, AGPAT5, AGTPBP1, AHCTF1, AHCY, AHI1, AHI1-DT, AHNAK2, AHSA1, AIG1, AIMP1, AIMP2, AK1, AK2, AK5, AK7, AK8, AK9, AKAP10, AKAP13, AKAP5, AKAP7, AKAP8, AKIP1, AKR1B1,
AKR1C8, AKR1E2, AKR7A2, AKR7A3, AKT1S1, ALAS1, ALDH18A1, ALDH1B1, ALDH3A2, ALDH5A1, ALDH6A1, ALDOA, ALG10, ALG10B, ALG14, ALG3, ALG6, ALG8, ALK, ALKBH1, ALKBH3, ALKBH6, ALKBH8, ALOX5, ALPL,
AMACR, AMDHD1, AMER1, AMER2, AMIGO2, AMIGO3, AMMECR1L, AMOT, AMZ2, AMZ2P1, ANAPC1, ANAPC10, ANAPC15, ANAPC16, ANAPC2, ANAPC7, ANG, ANKEF1, ANKFY1, ANKHD1, ANKHD1-EIF4EBP3, ANKIB1, ANKMY2, ANKRD11, ANKRD13D,
ANKRD16, ANKRD18B, ANKRD18DP, ANKRD20A11P, ANKRD20A5P, ANKRD26, ANKRD27, ANKRD28, ANKRD29, ANKRD31, ANKRD34B, ANKRD35, ANKRD36, ANKRD36BP2, ANKRD37, ANKRD39, ANKRD40, ANKRD42, ANKRD45, ANKRD49, ANKRD53, ANKRD63, ANKS1A, ANKS1B, ANKS3,
ANKZF1, ANO10, ANO3, ANO5, ANTKMT, ANXA7, AOPEP, AOX1, AP1AR, AP1G2, AP1S2, AP1S3, AP3B1, AP3B2, AP3S1, AP4B1, AP4E1, AP5M1, APAF1, APBA1, APBA3, APBB1, APBB2, APEH, APH1B,
APLF, APOBEC3B, APOBEC3C, APOBEC3F, APOBEC3G, APOM, APOO, APOOL, APPL1, APRT, APTX, AQP11, AQP3, ARAP1, ARB2A, AREL1, ARFGAP1, ARFGAP3, ARFGEF3, ARFIP1, ARFIP2, ARFRP1, ARG2, ARHGAP1, ARHGAP15,
ARHGAP33, ARHGAP4, ARHGAP5-AS1, ARHGDIA, ARHGEF10L, ARHGEF16, ARHGEF18, ARHGEF39, ARHGEF40, ARID3B, ARID4A, ARID4B, ARIH2OS, ARL1, ARL16, ARL2, ARL2-SNX15, ARL2BP, ARL3, ARL5C, ARL6, ARMC1, ARMC10, ARMC2, ARMC3,
ARMC6, ARMC7, ARMH1, ARMH4, ARPC1B, ARRDC1-AS1, ARSA, ARSI, ARSK, ART5, ARV1, ARVCF, AS3MT, ASAH2B, ASAP1, ASB1, ASB13, ASB3, ASB7, ASB8, ASF1A, ASH1L, ASH2L, ASNS, ASPHD2,
ASPM, ASPSCR1, ASTN2, ATAD1, ATAD2, ATAD3A, ATAD3B, ATAD5, ATE1, ATF2, ATF6, ATG10, ATG12, ATG14, ATG16L2, ATG2A, ATG4A, ATG4B, ATG4C, ATG4D, ATG9A, ATIC, ATM, ATOH1, ATOH7,
ATOSA, ATP10D, ATP11A, ATP1A1-AS1, ATP2A3, ATP5MC1, ATP5ME, ATP5MG, ATP5MJ, ATP5MK, ATP5PB, ATP6AP2, ATP6V0A1, ATP6V0D1, ATP6V1F, ATP6V1H, ATP7B, ATP8A1, ATP8B3, ATP9B, ATPAF2, ATR, ATRNL1, ATRX, ATXN1L,
ATXN7L2, AURKA, AURKAIP1, AURKB, AUTS2, AVEN, AVPR1B, AXDND1, AXIN1, AZI2, B3GALNT1, B3GALNT2, B3GALT2, B3GALT6, B3GAT3, B3GNT7, B4GALNT3, B4GALT4, B4GALT6, B9D2, BAALC, BABAM2, BAD, BAG1, BAG4,
BANF1, BATF2, BATF3, BAX, BBIP1, BBLN, BBOF1, BBS1, BBS10, BBS12, BBS4, BBS5, BBS7, BCAP31, BCAS2, BCAS3, BCCIP, BCKDHA, BCKDHB, BCKDK, BCL11A, BCL2L11, BCL2L12, BCL9, BCO1,
BCO2, BCS1L, BDNF-AS, BEAN1, BEND6, BEX2, BICD1, BICDL1, BICRAL, BIK, BLM, BLOC1S2, BLOC1S3, BLOC1S5, BLOC1S5-TXNDC5, BLTP2, BLTP3A, BLTP3B, BLVRA, BMAL2, BMP8A, BMP8B, BMPR1B, BMS1, BOD1L1,
BOLA1, BOLA3, BOLA3-DT, BOLL, BORA, BPGM, BPHL, BPNT1, BRAP, BRCA1, BRCC3, BRD3, BRD3OS, BRD7, BRD8, BRF1, BRF2, BRINP2, BRIP1, BRIX1, BRME1, BRMS1L, BSCL2, BSDC1, BSN,
BSN-DT, BST1, BTAF1, BTBD10, BTBD8, BTBD9, BTC, BTD, BTN3A2, BUB1, BUB1B, BUD31, BZW2, C11orf52, C11orf65, C11orf91, C12orf42, C12orf56, C12orf60, C12orf75, C15orf40, C16orf46, C16orf54, C18orf54, C19orf25,
C19orf44, C19orf48P, C1GALT1C1, C1orf159, C1orf162, C1orf174, C1orf52, C1orf53, C1orf74, C1QBP, C1QL1, C1QTNF2, C1R, C1RL, C20orf96, C21orf58, C22orf23, C2CD3, C2CD4C, C2orf42, C3orf52, C3orf62, C3orf70, C3orf80, C4orf36,
C4orf46, C4orf51, C5orf22, C5orf34, C5orf52, C5orf63, C6orf118, C6orf52, C7orf57, C8orf33, C8orf82, C9orf163, C9orf43, C9orf78, CA11, CA13, CA2, CA3, CA8, CAAP1, CABLES2, CABYR, CACFD1, CACNA2D2, CACNA2D3,
CACNA2D4, CACNB2, CACNB4, CADM4, CALCOCO1, CALCR, CALHM4, CALR3, CAMK1D, CAMK2N2, CAMK4, CAMKK1, CAMKMT, CAMLG, CAMTA2, CANX, CAPN10, CAPN15, CAPN5, CAPN6, CAPRIN2, CARD10, CARD19, CARF, CARMIL1,
CARMIL3, CARNMT1, CASC15, CASC2, CASD1, CASP6, CASS4, CATSPERT, CATSPERZ, CAVIN3, CBFA2T2, CBX2, CBX7, CBY1, CC2D1A, CC2D2B, CCAR1, CCBE1, CCDC110, CCDC121, CCDC122, CCDC124, CCDC13, CCDC134, CCDC136,
CCDC137, CCDC138, CCDC141, CCDC144BP, CCDC149, CCDC15, CCDC150, CCDC152, CCDC157, CCDC159, CCDC160, CCDC163, CCDC169, CCDC169-SOHLH2, CCDC171, CCDC178, CCDC180, CCDC181, CCDC186, CCDC191, CCDC24, CCDC28A, CCDC3, CCDC34, CCDC39,
CCDC43, CCDC57, CCDC62, CCDC63, CCDC66, CCDC74A, CCDC74B, CCDC81, CCDC82, CCDC83, CCDC89, CCDC97, CCKBR, CCN1, CCNA1, CCNA2, CCNB1, CCNB2, CCND3, CCNE1, CCNE2, CCNF, CCNJL, CCNK, CCNL2,
CCNP, CCNQ, CCNT2, CCPG1, CCRL2, CCSAP, CCSER2, CCT2, CCT5, CCT6A2P, CCT7, CCZ1, CD274, CD2AP, CD300A, CD37, CD8A, CD99L2, CDADC1, CDC123, CDC16, CDC20, CDC23, CDC25A, CDC26,
CDC37L1, CDC6, CDC7, CDCA4, CDCA5, CDCA7, CDCA7L, CDCP2, CDH11, CDH18, CDH2, CDH24, CDHR1, CDIN1, CDK1, CDK10, CDK11A, CDK11B, CDK18, CDK19, CDK2, CDK5R1, CDK5RAP1, CDK5RAP2, CDK5RAP3,
CDK7, CDK8, CDKAL1, CDKL1, CDKL2, CDKL5, CDKN2A, CDKN2B-AS1, CDKN3, CDPF1, CDS1, CDYL2, CEBPZ, CECR2, CELF6, CELSR2, CELSR3, CEMIP, CENATAC, CENPA, CENPBD1P, CENPE, CENPF, CENPH, CENPK,
CENPM, CENPN, CENPO, CENPQ, CENPU, CENPV, CENPW, CEP104, CEP131, CEP15, CEP152, CEP162, CEP170B, CEP19, CEP20, CEP250, CEP290, CEP295, CEP41, CEP44, CEP55, CEP57, CEP63, CEP70, CEP72,
CEP83, CEP89, CERCAM, CERS4, CERS5, CES1, CETN3, CFAP144, CFAP161, CFAP206, CFAP20DC, CFAP221, CFAP251, CFAP263, CFAP298, CFAP299, CFAP300, CFAP36, CFAP410, CFAP418, CFAP43, CFAP44, CFAP46, CFAP47, CFAP53,
CFAP57, CFAP61, CFAP65, CFAP70, CFDP1, CFI, CFL1P1, CFTR, CGN, CGNL1, CHAC1, CHAC2, CHAF1B, CHAMP1, CHCHD1, CHCHD2, CHCHD3, CHCHD5, CHCHD6, CHDH, CHERP, CHFR, CHIC1, CHIC2, CHLSN,
CHM, CHMP1A, CHMP1B, CHMP4C, CHMP5, CHMP6, CHN1, CHRAC1, CHRD, CHRNA5, CHRNA7, CHST10, CHST13, CHST14, CHST6, CHST8, CHSY1, CHTF18, CHTF8, CHUK, CIAO1, CIAPIN1, CIART, CIB2, CIDECP1,
CIMAP3, CIMIP2B, CIMIP2C, CIMIP6, CIP2A, CISD2, CISD3, CIT, CITED1, CIZ1, CKAP2L, CKAP5, CKS2, CLBA1, CLCC1, CLCN7, CLDN1, CLDN12, CLEC2L, CLGN, CLIP1, CLNS1A, CLPTM1L, CLSPN, CLSTN3,
CLTCL1, CLUHP3, CLXN, CLYBL, CMAHP, CMC1, CMC4, CMPK2, CMSS1, CMTM2, CMTM4, CMTR1, CMTR2, CMYA5, CNIH1, CNOT3, CNOT9, CNP, CNPY1, CNPY2, CNPY4, CNTFR, CNTN5, CNTN6, CNTNAP2,
COA1, COA4, COA5, COA6, COBL, COG1, COG3, COG8, COL23A1, COL24A1, COL27A1, COL4A6, COL8A1, COLEC12, COLGALT1, COMMD10, COMMD3, COMMD3-BMI1, COMMD4, COMMD6, COMMD8, COMMD9, COPE, COPG1, COPG2,
COPRS, COPS2, COPS3, COPS6, COPS7A, COPS9, COPZ1, COQ10B, COQ2, COQ3, COQ4, COQ5, COQ6, COQ9, CORO2A, COX10, COX11, COX5A, COX5B, COX6A1, COX7A2, COXFA4, CPA5, CPEB1, CPLANE2,
CPOX, CPSF7, CPTP, CPVL, CPXM1, CR1L, CR2, CRABP2, CRACDL, CRADD, CRAT, CREB1, CREG2, CRELD1, CRIP3, CRIPT, CRISPLD1, CROT, CRPPA, CRTAC1, CRTC1, CRYBA2, CRYL1, CSF2RB, CSNK1G1,
CSNK1G2, CSNK2A2, CSRP2, CSTA, CSTF1, CSTF2, CSTF3, CSTPP1, CTDP1, CTDSPL, CTH, CTNND2, CTSF, CTSO, CTTN, CTU1, CTXN1, CUEDC2, CUTC, CWC15, CWC25, CWC27, CWF19L2, CXCL1, CXCL5,
CXCL6, CXCR2, CXorf58, CYB561, CYB561A3, CYB561D2, CYB5B, CYB5R2, CYBA, CYCS, CYFIP1, CYP26A1, CYP2R1, CYP2U1, CYP39A1, CYP4F24P, CYP4V2, CYP4X1, CYRIB, D2HGDH, DACH2, DACT3, DAGLB, DANCR, DAPK3,
DARS1, DAW1, DBF4, DBF4B, DBI, DBNDD1, DBT, DBX2, DCAF1, DCAF13, DCAF17, DCAKD, DCDC1, DCHS2, DCLRE1B, DCPS, DCTD, DCTN3, DCTN5, DCTN6, DCTPP1, DCUN1D1, DCUN1D2, DDO, DDOST,
DDX11, DDX11L2, DDX20, DDX23, DDX41, DDX49, DDX50, DDX52, DDX54, DDX55, DDX59, DDX6, DDX60, DDX60L, DEAF1, DECR2, DEF6, DEF8, DEFB132, DEMA1, DENND11, DENND1C, DENND2B, DENND2C, DENND5A,
DENND6B, DENR, DEPDC1, DEPDC5, DEPDC7, DERA, DERL2, DERL3, DESI1, DEUP1, DFFB, DGCR6, DGCR6L, DGCR8, DGKI, DGKQ, DGKZ, DGUOK, DHCR7, DHDDS, DHDH, DHFR, DHODH, DHPS, DHRS12,
DHRS13, DHRS4L1, DHRS4L2, DHRS7B, DHTKD1, DHX29, DHX30, DHX34, DHX35, DHX40, DHX57, DIAPH3, DIDO1, DIP2C, DIPK1A, DIRAS2, DIRAS3, DIS3, DISC1, DISP2, DISP3, DKK1, DLAT, DLG5, DLGAP5,
DLX2, DLX4, DLX5, DLX6, DMAC1, DMAC2L, DMAP1, DMC1, DMWD, DNA2, DNAAF10, DNAAF19, DNAAF3, DNAAF4-CCPG1, DNAAF6, DNAAF8, DNAAF9, DNAH10, DNAH14, DNAH3, DNAH6, DNAH9, DNAI3, DNAI4, DNAI7,
DNAJA2, DNAJB2, DNAJB5, DNAJB9, DNAJC10, DNAJC12, DNAJC13, DNAJC17, DNAJC18, DNAJC19, DNAJC24, DNAJC27, DNAJC27-AS1, DNAJC28, DNAJC5, DNAJC9-AS1, DNAL1, DNM1P46, DNM3, DNPEP, DNPH1, DNTTIP1, DOCK1, DOCK3, DOCK5,
DOCK6, DOCK8-AS1, DOCK9, DOK1, DOLK, DOLPP1, DONSON, DPCD, DPEP2, DPF3, DPH2, DPH3, DPH5, DPH6, DPM1, DPP3, DPP6, DPP7, DPP9, DPY19L2P2, DPY19L2P4, DPY19L3, DPY19L4, DPY30, DPYSL2,
DRAM1, DRC11, DRC2, DRC4, DRC5, DRC9, DRD1, DRG1, DRG2, DROSHA, DSCC1, DSN1, DSTYK, DTD2, DTL, DTNB, DTNBP1, DTWD2, DTX3, DTX3L, DTYMK, DUOX1, DUOXA1, DUS1L, DUS2,
DUS3L, DUS4L, DUSP18, DUSP23, DUSP26, DUSP8, DUT, DXO, DYM, DYNC2I2, DYNLL1, DYNLRB1, DYNLRB2, DYNLT2, DYNLT2B, DYNLT3, DYNLT5, DYRK3, DZANK1, E2F1, E2F2, E2F4, E2F5, E2F7, E2F8,
EAF1, EAF2, EBF4, EBP, EBPL, ECD, ECE2, ECH1, ECHS1, ECI1, ECI2, ECM2, ECRG4, ECT2L, EDA2R, EDC3, EDEM3, EDF1, EEF1AKMT1, EEF1AKMT2, EEF1AKMT3, EEF1B2, EEF1D, EEF1E1, EEF1E1-BLOC1S5,
EEF2, EEFSEC, EFCAB10, EFCAB12, EFCAB13, EFCAB14, EFCAB6, EFCAB7, EFEMP2, EFHC1, EFHD1, EFNA5, EFR3B, EFS, EFTUD2, EGFLAM, EHD3, EHHADH, EID2, EIF1AD, EIF2B2, EIF2B4, EIF2D, EIF2S3, EIF3F,
EIF3G, EIF3H, EIF3I, EIF3J, EIF4E1B, EIF6, ELAC1, ELAVL2, ELAVL4, ELL3, ELMOD3, ELOB, ELOF1, ELOVL2, ELOVL3, ELP1, ELP3, ELP4, EMC2, EMC3, EMC4, EMC7, EMC8, EMG1, EMID1,
EML1, EML5, EMSY, EMX1, EN2, ENAH, ENC1, ENDOV, ENHO, ENKD1, ENO4, ENOX1, ENPP5, ENSA, ENTPD3, ENTPD5, ENTPD7, ENTR1, ENTREP2, EP400, EPB41L5, EPC2, EPG5, EPHA4, EPHX3,
EPM2A, EPOP, EPS15L1, EPSTI1, ERAL1, ERBB2, ERBB3, ERBIN, ERC1, ERCC2, ERCC4, ERCC6, ERCC6L, ERCC6L2, ERCC6L2-AS1, ERCC8, EREG, ERG, ERG28, ERGIC2, ERGIC3, ERI2, ERICH3, ERICH6, ERLEC1,
ERLIN1, ERMAP, ERMARD, ERMP1, ERN1, ERO1B, ERP29, ERP44, ERVFRD-1, ERVMER34-1, ESPL1, ESR2, ESRP1, ESRRG, ESS2, ESX1, ESYT1, ESYT3, ETFB, ETFDH, ETFRF1, ETV4, ETV5, EVC2, EXO1,
EXOC1, EXOC3, EXOC3-AS1, EXOC5, EXOC7, EXOSC3, EXOSC4, EXOSC5, EXOSC7, EXOSC9, EXPH5, EXTL3, EYA1, EYA3, EZH2, F10, F2R, FA2H, FAAH2, FAAP100, FAF2, FAHD1, FAHD2A, FAHD2B, FAM110C,
FAM110D, FAM111B, FAM117B, FAM120A2P, FAM120B, FAM124A, FAM131B, FAM133A, FAM135A, FAM13B, FAM149B1, FAM151B, FAM156A, FAM161A, FAM161B, FAM162A, FAM162B, FAM163A, FAM167A, FAM168B, FAM171A2, FAM174C, FAM184B, FAM185A, FAM193B,
FAM201A, FAM216A, FAM217B, FAM218A, FAM220A, FAM221A, FAM222B, FAM228A, FAM229B, FAM234B, FAM241B, FAM24B, FAM24B-CUZD1, FAM3B, FAM50B, FAM53A, FAM66B, FAM76A, FAM78A, FAM78B, FAM81A, FAM86B2, FAM86C1P, FAM86EP, FAM90A1,
FAM91A1, FANCA, FANCC, FANCD2, FANCF, FANCG, FANCI, FANCL, FANCM, FAP, FAR1, FARSB, FASTKD2, FASTKD4, FAU, FAXC, FBF1, FBH1, FBLL1, FBN2, FBXL13, FBXL18, FBXL19-AS1, FBXL20, FBXL6,
FBXL9P, FBXO16, FBXO17, FBXO2, FBXO22, FBXO30, FBXO38, FBXO4, FBXO43, FBXO45, FBXO46, FBXO47, FBXO48, FBXO5, FBXW10B, FBXW11, FBXW2, FBXW4, FBXW8, FBXW9, FCF1, FCHSD1, FCN1, FCSK, FDXACB1,
FDXR, FEM1A, FEN1, FERMT3, FERRY3, FFAR2, FGF12, FGF22, FHIP1A, FHIT, FHOD3, FIBCD1, FIG4, FIGNL1, FKBP11, FKBP15, FKBP4, FKBP8, FKTN, FLCN, FLJ30679, FLJ36777, FLRT3, FLT3, FLVCR1,
FLYWCH2, FMO4, FMO5, FN1, FN3K, FOLH1, FOS, FOXD1, FOXE1, FOXF1, FOXJ1, FOXQ1, FOXRED1, FOXRED2, FRA10AC1, FRAS1, FREM2, FREM3, FRMD5, FRMD8, FRMPD1, FRY, FRZB, FSIP2, FTCDNL1,
FTH1, FTSJ3, FUBP3, FUOM, FXYD5, FYCO1, FZD10, FZD2, FZD8, G0S2, G6PD, GAA, GAB2, GAB3, GABRA2, GABRR1, GAD1, GAD2, GADD45G, GADL1, GALE, GALNT10, GALNT3, GALNT4, GALNT5,
GALNT7, GALNTL6, GAPDH, GAR1, GARIN5A, GARNL3, GARRE1, GARS1, GAS1, GAS2, GAS2L3, GAS6, GATA6, GATB, GBA1LP, GBGT1, GBP3, GBP4, GBP5, GBX1, GCA, GCC2, GCLC, GCSH, GDAP1,
GDF3, GDF5, GDF7, GEMIN4, GEMIN6, GEMIN8, GET1, GFER, GFM2, GFOD2, GFOD3P, GFRAL, GFUS, GGACT, GGCX, GGH, GGN, GGPS1, GID4, GIN1, GINM1, GINS2, GINS3, GINS4, GIPC1,
GJB2, GJC3, GK5, GKAP1, GLB1, GLB1L2, GLB1L3, GLDC, GLE1, GLI4, GLIPR1L1, GLIPR1L2, GLIS3, GLMP, GLRA3, GLRB, GLT8D1, GLUD2, GLYATL1, GM2A, GMDS, GMEB2, GMPPA, GMPPB, GMPR,
GNAL, GNAO1, GNAO1-AS1, GNAQ, GNAZ, GNB1L, GNE, GNG10, GNL3L, GNMT, GNPDA1, GNPDA2, GNPTG, GOLGA2, GOLGA3, GOLGB1, GOLM2, GOLPH3L, GOLT1A, GOLT1B, GON7, GOSR1, GOT1, GOT2, GPAA1,
GPALPP1, GPAT3, GPAT4, GPATCH3, GPATCH4, GPBAR1, GPBP1L1, GPC2, GPN1, GPN3, GPR132, GPR135, GPR137C, GPR150, GPR152, GPR153, GPR155, GPR157, GPR158, GPR161, GPR162, GPR173, GPR21, GPR27, GPR3,
GPR39, GPR63, GPR75, GPR75-ASB3, GPRIN1, GPS1, GRAMD2A, GRAP2, GRB14, GREB1L, GREM1, GREM2, GRIK1, GRIN2A, GRIN3A, GRIP1, GRK6, GRM8, GRPEL1, GRTP1, GRWD1, GSDMD, GSDME, GSPT2, GSS,
GSTCD, GSTM1, GSTM2, GSTM4, GSTO2, GSTZ1, GTF2B, GTF2E1, GTF2F1, GTF2F2, GTF2H2C, GTF2H2C_2, GTF2H3, GTF2H5, GTF3C2, GTPBP4, GTSE1, GTSE1-DT, GUCD1, GUSBP4, GUSBP5, GXYLT1, GXYLT2, GYG1, H2AC11,
H2AC15, H2AC16, H2AC17, H2AC20, H2AC8, H2BC10, H2BC12, H2BC14, H2BC17, H2BC21, H2BC26, H2BC5, H2BC6, H2BC8, H3C7, H4C3, H4C8, HACD1, HACD3, HACD4, HACE1, HACL1, HACL2, HAGH, HAND1,
HAR1B, HARS1, HARS2, HASPIN, HAUS2, HAUS4, HAUS5, HAUS6, HBS1L, HCFC2, HCG11, HCG18, HCG25, HCG4, HCRTR1, HDAC1, HDAC11, HDAC4, HDAC6, HDAC8, HDDC3, HDHD2, HDHD5-AS1, HDLBP, HEATR1,
HEATR6, HECTD2, HECTD4, HELLS, HELZ, HELZ2, HENMT1, HERC3, HERC5, HERC6, HES4, HES6, HFM1, HGS, HHIPL1, HIGD1A, HIGD2A, HIGD2B, HINFP, HJURP, HLA-DQA1, HLCS, HMCES, HMG20B, HMGCL,
HMGCS1, HMGN2, HMGN4, HMMR, HMSD, HNRNPA1L2, HNRNPUL2, HNRNPUL2-BSCL2, HOMER1, HOMER3, HOMEZ, HORMAD2, HOXB9, HOXD1, HOXD9, HP1BP3, HPCAL4, HPDL, HPF1, HPGD, HPRT1, HPSE, HRH1, HS1BP3, HS3ST1,
HS3ST2, HS3ST3A1, HS6ST3, HSD11B2, HSD17B14, HSD17B7, HSPA13, HSPA14, HSPB6, HSPBP1, HSPE1, HSPE1-MOB4, HTR7, HTT, HYDIN, HYI, HYKK, HYPK, IARS1, IBA57, IBTK, ICA1L, ICAM4, ICMT, ICOSLG,
IDE, IDH3A, IDH3B, IDH3G, IDO1, IDS, IDUA, IFI27L2, IFIH1, IFITM1, IFNLR1, IFT22, IFT27, IFT38, IFT52, IFT54, IFT56, IFT70A, IFT74, IFT81, IFT88, IGF2BP2, IGFBP3, IGFBP6, IGFBPL1,
IGSF1, IGSF9, IGSF9B, IK, IKBKB, IKBKG, IKZF2, IKZF5, IL12A, IL12RB1, IL15RA, IL17D, IL17RB, IL18, IL34, IL4I1, ILDR2, ILF3, IMMP1L, IMMP2L, IMPA1, IMPA2, IMPACT, IMPDH2, INAFM1,
INAVA, ING2, ING3, ING4, ING5, INGX, INHBB, INIP, INKA2, INO80, INO80D, INPP4B, INPP5A, INPP5B, INPP5J, INPP5K, INPPL1, INSM2, INSYN2B, INTS10, INTS12, INTS14, INTS2, INTS4, INTS6,
INTS7, INVS, IPMK, IPPK, IQCB1, IQCH, IQGAP3, IRAK1, IRAK3, IRF2, IRF6, IRF7, IRGQ, IRS4, IRX2-DT, IRX3, ISG15, ISG20L2, ISM1, ISM2, IST1, ISY1, ISY1-RAB43, ITFG1, ITGA8,
ITGB3BP, ITGB8, ITPKA, ITPR3, ITPRIP, ITSN2, IVD, IWS1, IZUMO1, JADE2, JAK3, JARID2, JMJD4, JOSD2, JPH1, JPH2, JPT2, JRKL, KAT2A, KAT5, KAT6B, KAT7, KATNAL2, KATNB1, KATNBL1,
KBTBD3, KBTBD4, KCMF1, KCNA1, KCNA4, KCNC3, KCND1, KCNE1, KCNE3, KCNG3, KCNH1, KCNH7, KCNIP1, KCNIP4, KCNJ11, KCNJ3, KCNK2, KCNMA1, KCNMB2, KCNMB4, KCNN2, KCNQ5, KCNS2, KCNS3, KCNT2,
KCTD13, KCTD17, KCTD18, KCTD19, KCTD7, KCTD9, KDM1B, KDM4D, KDM6B, KDM7A, KDSR, KHDC1, KHDRBS2, KHK, KHSRP, KIAA0319, KIAA0319L, KIAA0513, KIAA0586, KIAA0753, KIAA0825, KIAA1143, KIAA1328, KIAA1549, KIAA1586,
KIAA1614, KIAA1755, KIAA1958, KICS2, KIF15, KIF17, KIF19, KIF20A, KIF20B, KIF23, KIF24, KIF3B, KIF3C, KIF4A, KIF6, KIRREL2, KIZ, KL, KLC1, KLF11, KLF12, KLHDC4, KLHDC9, KLHL12, KLHL22,
KLHL25, KLHL26, KLHL27, KLHL32, KLHL33, KLHL34, KLHL8, KLRG2, KMT2A, KMT5A, KNOP1, KPNA2, KPNB1, KPTN, KRABD1, KRABD3, KRABD4, KRAS, KREMEN1, KRIT1, KRT10-AS1, KRT8, KRTAP12-3, KRTCAP2, KY,
LACTB, LAMA3, LAMB2, LAMTOR2, LANCL1, LARP1B, LARS1, LARS2, LCA5, LCLAT1, LCMT1, LCORL, LDAH, LDHC, LEPROTL1, LETM1, LGALS8-AS1, LGALSL, LGI3, LGR5, LHFPL1, LHX2, LHX4, LIAT1, LIF,
LIG1, LILRA1, LIMD2, LIMK2, LIN52, LIN7A, LIN7B, LIN7C, LIN9, LINC00115, LINC00240, LINC00265, LINC00324, LINC00339, LINC00466, LINC00467, LINC00473, LINC00482, LINC00612, LINC00652, LINC01465, LINC01546, LINC02249, LINC02872, LINC02880,
LINC02913, LINC03042, LINGO1, LINS1, LIPA, LIPT2, LLGL1, LLPH, LMAN1, LMAN2L, LMBR1, LMBRD1, LMF1, LMF2, LMNTD2, LMO3, LMOD3, LNPEP, LNPK, LNX2, LOC100128288, LOC100128531, LOC100128714, LOC100129518, LOC100130298,
LOC100130872, LOC100131347, LOC100131655, LOC100132077, LOC100132352, LOC100132356, LOC100133091, LOC100134368, LOC100134868, LOC100192426, LOC100268168, LOC100270746, LOC100270804, LOC100272217, LOC100287015, LOC100287042, LOC100287944, LOC100288069, LOC100288181, LOC100288842, LOC100288974, LOC100289230, LOC100289361, LOC100294362, LOC100499484,
LOC100505666, LOC100506178, LOC100506474, LOC100506844, LOC100506990, LOC100507250, LOC100507373, LOC100507462, LOC100507501, LOC148413, LOC148709, LOC150776, LOC152225, LOC154872, LOC283194, LOC283683, LOC283856, LOC283922, LOC284798, LOC285626, LOC286189, LOC339529, LOC339803, LOC339874, LOC344967,
LOC375196, LOC389705, LOC389765, LOC399815, LOC439994, LOC440028, LOC440461, LOC441242, LOC441666, LOC554206, LOC642236, LOC642846, LOC642852, LOC643387, LOC643542, LOC643923, LOC644145, LOC644656, LOC646762, LOC646999, LOC648987, LOC652276, LOC653653, LOC728024, LOC728084,
LOC728392, LOC728613, LOC728743, LOC728819, LOC729506, LOC730101, LOC730102, LOC81691, LONP1, LONRF1, LOXL4, LPAR2, LPAR4, LPCAT4, LPIN3, LPP-AS2, LRFN2, LRFN5, LRGUK, LRP10, LRP12, LRP4, LRR1, LRRC23, LRRC3,
LRRC34, LRRC36, LRRC40, LRRC42, LRRC46, LRRC49, LRRC57, LRRC58, LRRC75B, LRRC8E, LRRCC1, LRRFIP2, LRRIQ1, LRRK2, LRRN1, LRRN2, LRRTM3, LRSAM1, LRWD1, LSM14B, LTA4H, LTAP1, LTBP1, LTBP3, LTBR,
LTO1, LTV1, LUZP2, LY6E, LY6E-DT, LY6K, LY6S-AS1, LY86, LYPD6, LYRM2, LYRM4, LYSET, LYSMD1, LYSMD3, M6PR, MAB21L2, MACROD1, MAF1, MAFG-AS1, MAGED1, MAGEE2, MAGEF1, MAGEL2, MAGI2, MAGOHB,
MAK16, MALAT1, MALT1, MAML1, MAN2B2, MAN2C1, MANBA, MANF, MANSC1, MAP1A, MAP1LC3C, MAP1S, MAP2K2, MAP2K5, MAP2K7, MAP3K10, MAP3K13, MAP3K21, MAP3K4, MAP6D1, MAP7D2, MAP9, MAPK11, MAPK3, MAPK4,
MAPK8IP1, MAPK9, MAPKAP1, MAPKAPK5, MAPKBP1, MARCHF1, MARK2P9, MARVELD2, MAST3, MASTL, MATCAP2, MATN2, MATN3, MATR3, MAU2, MAZ, MBD3, MBIP, MBOAT2, MBTD1, MBTPS1, MCEE, MCF2L2, MCHR2, MCIDAS,
MCM10, MCM2, MCM3, MCM5, MCM8, MCMBP, MCMDC2, MCOLN2, MCPH1, MCRIP1, MCRS1, MCTP1, MDFI, MDGA2, MDH1B, MDH2, ME2, MEAF6, MEAK7, MED10, MED16, MED18, MED22, MED25, MED26,
MED29, MED30, MED31, MED6, MED7, MED8, MED9, MEGF11, MEGF8, MELK, MELTF-AS1, MESP1, MESTIT1, METAP1D, METAP2, METRN, METTL1, METTL13, METTL14, METTL16, METTL18, METTL21A, METTL22, METTL23, METTL25,
METTL26, METTL27, METTL2A, METTL2B, METTL6, METTL9, MEX3B, MFAP4, MFN1, MFN2, MFSD2B, MFSD8, MGARP, MGAT5B, MGC16275, MGC2889, MGC72080, MGME1, MGMT, MIB2, MICAL1, MICAL3, MICALL2, MICOS10, MICOS10-NBL1,
MICU2, MIDEAS, MIEN1, MIER1, MIF4GD, MIMS1, MINK1, MIPEP, MIPOL1, MIR100HG, MIR1244-2, MIR1244-3, MIR1258, MIR1282, MIR1284, MIR152, MIR1539, MIR196B, MIR21, MIR2110, MIR212, MIR22, MIR2682, MIR30D, MIR3147,
MIR3180-4, MIR3180-5, MIR3184, MIR31HG, MIR320A, MIR34B, MIR3621, MIR3655, MIR3656, MIR3663, MIR3665, MIR3667HG, MIR423, MIR425, MIR4434, MIR4449, MIR4497, MIR4519, MIR4526, MIR4633, MIR4707, MIR4708, MIR4710, MIR4754, MIR4767,
MIR4787, MIR484, MIR564, MIR596, MIR611, MIR623, MIR636, MIR641, MIR718, MIR760, MIR933, MIRLET7I, MIS18A, MISO1, MITD1, MIXL1, MKI67, MKKS, MKS1, MLF1, MLLT3, MLNR, MLPH, MLST8, MLXIPL
